# G1/S Damage Checkpoint

Organism: Homo sapiens
Source: Enrichr library Elsevier Pathway Collection
Set type: genes taking part in a curated pathway
Resource: http://www.transgene.ru/disease-pathways/

Genes (22):
CHEK2 TGFBR1 CDK4 TGFB1 TP53 CDC25A NBN TP53AIP1 BBC3 CDKN1A CDKN1B SMAD4 PRKDC CDK2 ATM CDKN2A MDM2 ATR CHEK1 SMAD3 CDK6 TGFBR2
